# L-methionine biosynthetic process

Organism: Arabidopsis thaliana
Source: Gene Ontology annotations
Aspect: biological process
Evidence codes: IBA biological aspect of ancestor; IDA direct assay; IEA electronic annotation; IMP mutant phenotype; ISS sequence or structural similarity; TAS traceable author statement

The chemical reactions and pathways resulting in the formation of L-methionine, the L-enantiomer of (2S)-2-amino-4-(methylsulfanyl)butanoic acid.

Genes annotated directly (14):
- AT1G33320 (Pyridoxal phosphate (PLP)-dependent transferases superfamily protein): involved in, IBA
- MTHFR2 (methylenetetrahydrofolate reductase 2): involved in, IBA
- HMT2 (homocysteine methyltransferase 2): acts upstream of or within, IDA PMID:10747987 | involved in, IBA; IEA
- HMT3 (homocysteine S-methyltransferase 3): involved in, IBA; IEA
- AK-HSDH II (aspartate kinase-homoserine dehydrogenase ii): involved in, ISS
- MS2: acts upstream of or within, IMP PMID:31331996 | involved in, IBA
- MTO1 (Pyridoxal phosphate (PLP)-dependent transferases superfamily protein): acts upstream of or within, IMP PMID:12232133 | involved in, IBA
- AK-HSDH I (aspartate kinase-homoserine dehydrogenase i): involved in, ISS
- CBL (cystathionine beta-lyase): involved in, IDA PMID:31002461
- MTHFR1 (methylenetetrahydrofolate reductase 1): involved in, IBA
- ATMS1 (Cobalamin-independent synthase family protein): acts upstream of or within, IDA PMID:31331996 | involved in, IBA
- HMT-1 (Homocysteine S-methyltransferase family protein): acts upstream of or within, IDA PMID:10747987 | involved in, IBA; IEA
- MS3 (methionine synthase 3): acts upstream of or within, IMP PMID:31331996 | involved in, IBA
- HSK (homoserine kinase): acts upstream of or within, TAS PMID:15703056

Further genes annotated to more specific terms (1):
AT1G50110

Identifier: GO:0071265
Synonyms: L-methionine anabolism; L-methionine biosynthesis; L-methionine formation; L-methionine synthesis
Parent terms: is a sulfur amino acid biosynthetic process; is a L-methionine metabolic process; is a aspartate family amino acid biosynthetic process
Child terms with annotated genes: 'de novo' L-methionine biosynthetic process (2); L-methionine salvage (4)
